Organism: Homo sapiens
Source: Enrichr library Rummagene transcription factors
Set type: gene sets mined from supplementary tables of open-access papers
Resource: https://rummagene.com/

Genes (18):
- SMARCD3 (SWI/SNF related BAF chromatin remodeling complex subunit D3)
- DPF1 (double PHD fingers 1)
- PHF10 (PHD finger protein 10)
- ACTL6B (actin like 6B)
- SMARCE1 (SWI/SNF related BAF chromatin remodeling complex subunit E1)
- ACTB (actin beta)
- DPF3 (double PHD fingers 3)
- SMARCA2 (SWI/SNF related BAF chromatin remodeling complex subunit ATPase 2)
- DPF2 (double PHD fingers 2)
- SMARCD1 (SWI/SNF related BAF chromatin remodeling complex subunit D1)
- SMARCA4 (SWI/SNF related BAF chromatin remodeling complex subunit ATPase 4)
- BICRA (BRD4 interacting chromatin remodeling complex associated protein)
- ACTL6A (actin like 6A)
- SMARCC2 (SWI/SNF related BAF chromatin remodeling complex subunit C2)
- BICRAL (BICRA like chromatin remodeling complex associated protein)
- SMARCB1 (SWI/SNF related BAF chromatin remodeling complex subunit B1)
- SMARCC1 (SWI/SNF related BAF chromatin remodeling complex subunit C1)
- SMARCD2 (SWI/SNF related BAF chromatin remodeling complex subunit D2)

Gene set: PMC9251840-MOL2-16-2470-s003.xlsx-MSCs EWS-FLI1 Vs control-Unnamed 1 FLI1
Study: PMC9251840
